Organism: Mus musculus
Source: miEAA, GO Annotations indirect mature

microRNAs (20):
mmu-miR-106a-5p, mmu-miR-135a-5p, mmu-miR-148a-3p, mmu-miR-148b-3p, mmu-miR-152-3p, mmu-miR-15a-5p, mmu-miR-16-5p, mmu-miR-17-5p, mmu-miR-1894-5p, mmu-miR-1960, mmu-miR-200b-3p, mmu-miR-20a-5p, mmu-miR-324-3p, mmu-miR-329-3p, mmu-miR-335-3p, mmu-miR-362-3p, mmu-miR-466f-3p, mmu-miR-466i-3p, mmu-miR-541-5p, mmu-miR-677-5p

microRNA set: regulation of protein tyrosine kinase activity (GO:0061097)
